FBXL19 (F-box and leucine rich repeat protein 19)
Homo sapiens, ChEA3 tissue library, lymphatic

Content: genes co-expressed with the factor in samples of this tissue

Co-expressed genes (300):
JRK, ZFTA, PPP1R9B, ZBED1, ADO, TOMM40, FAM187A, INCA1, RAB43, ZSWIM8, E2F4, ZNF710, POM121L9P, KDM4A, ZBTB45, ZNF629, POLDIP2, GFOD3P, ALX3, BMS1, TBC1D14, RCC1L, NEURL4, CPT2, CSPG4P10,
CDK3, TMEM102, AMMECR1L, PDPK2P, RP11-1223D19.1, RASA4DP, AC010547.9, MTA1, GPR162, OR2C3, SPNS1, GFER, ZBTB45P1, RP11-574E24.3, RP11-611O2.3, BAHD1, ABHD16A, GLUD1P2, PFN1P6, RP3-461F17.3, AC009120.3, STRIP1, AF011889.5, GAPDHS, NPPA,
CSPG4P11, ATE1OSP, AC004381.8, MATN1, DDN, CTD-2666L21.1, MLEC, RP11-50E11.2, HNRNPU, RPS21P4, INHCAP, ZFP90, RP11-6L6.2, NBPF1, GPR79P, VPS11, AC005779.2, FOXK2, RP11-106M3.2, DFFBP1, CATSPERZ, RP11-108M9.5, RP11-346J10.2, AC096579.13, FADD,
XX-FW81066F1.2, HCG27, CST13P, RP13-33H18.1, RP11-407P15.1, RBBP4P2, RP11-141C7.2, DEFB109D, RP11-402G3.3, RP5-937E21.8, FIGNL2, C16orf82, SLC30A5, RP11-505K9.4, CXorf51B, RP11-23J9.6, TSSK1B, PFN1P3, RP11-763B22.3, SRP54-AS1, TUBA3C, RNY4P13, H2BC1, ERVMER34-1, SMURF2P1,
RP11-402G3.5, RP11-123K3.4, NSFL1C, RP11-392E22.5, HSFY2, REP15, OR7E47P, GS1-259H13.13, RP11-382B18.5, TRPC5OS, AC016582.2, RP3-511B24.5, PPP1R2, RP11-236F9.2, ZSWIM9, CAPN3, NUPR2, NR2E3, CERS6, CTD-2547E10.6, RP11-795F19.5, LRRC37BP1, OR5BK1P, SEC22B, CCDC196,
CEP164P1, RP11-55J15.2, RP11-1223D19.2, HCG22, RP11-6B6.3, SUGT1P1, TRGV1, AGAP10P, TPTE, PSPC1P1, WDR81, XXBAC-BPG32J3.20, SMURF1, SMIM2, PDZK1P1, AC010980.2, CCDC150P1, ZNF518A, PDXDC1, ALKBH6, PPP1R2B, PDPR, ANKRD20A5P, ZNF705EP, GNRHR,
AC068279.3, EDC4, SCAMP1, PGBD4P3, RP11-111F5.5, RP11-690I21.3, ADAM7, AC007875.2, RP11-262H14.11, FAM90A1, DEFB109B, RP1-172N19.1, ZCCHC18, MRPL35P3, RP11-453E17.3, TRIM26BP, PPP1R2P1, FUT4, LINC03124, FAM182B, BMS1P4, HMGB3P20, CD99P1, PKD1L3, CTD-2313N18.7,
RP13-726E6.2, ZNF316, RP11-84A14.6, RNASE11, IMPA1P1, RP11-322N21.2, RP11-303G3.6, WASHC2A, FAM238A, WASHC2FP, RP11-343C2.7, RAB28P5, RP11-885B4.2, CSPG4P5, RIOX1, CICP16, TMEM265, BDNF, TEX21P, ZNRF2P2, CDIPTOSP, CT62, TDH, RP3-465N24.5, RFX4,
CTB-161M19.2, SULT1A2, NUMA1, RP1-302G2.5, RP11-104G3.2, RP11-113C12.4, PFN1P4, RP11-369J21.13, RP13-512J5.1, FAM236A, ALG1L2, BPI, ENPP7P1, ANKRD18CP, CCDC192, CCDC180, OR7E126P, RP11-458D21.5, ZFP41, RP11-723O4.3, ADRB3, ESRRAP2, CARHSP1, PDPK1, AC007272.3,
TAF1, RP11-128B16.5, MIPEPP3, RP11-403I13.9, EIF4ENIF1, AGAP4, WEE2, RP11-894J14.5, ADPRHL1, RP11-249L12.1, TTC36, PRM2, RP11-475I24.9, WASHC2EP, FDPSP7, CRAMP1, RP11-23J9.7, RPL23AP87, PCBP2, SLC25A51, CYP4F25P, SEPTIN14P19, CFAP99, RP1-283E3.4, NBPF5P,
RP11-403I13.4, PARGP1, CCDC200, LRRC7, AC000095.12, DEXI, TMC3, AC213203.1, IFT70B, CCDC179, RP11-756A22.7, AC010642.2, RP11-69H7.2, ARIH2, RP11-496H1.1, PRB3, RP11-73B2.6, MICE, SSUH2, LIMD1, GCSHP3, FAM90A2P, H3P4, RP11-574K11.31, POLR1HASP,
CH17-478G19.2, TUBA3E, C11orf97, TMEM191A, BMS1P3, ARMH4, RPL23AP34, MBLAC1, AC130709.1, GS1-600G8.4, LA16C-306E5.2, KNOP1, ERMAP, RP11-43F13.1, CROCCP2, RP11-113D6.10, UBXN8, RP11-295P9.13, RP13-210D15.9, HOXA3, CSNK1G1, RPL23AP53, OS9, SULT1A3, PLA2G15
